# RNA polymerase I preinitiation complex assembly

Organism: Mus musculus
Source: Gene Ontology annotations
Aspect: biological process
Evidence codes: IBA biological aspect of ancestor; IDA direct assay; IEA electronic annotation; ISO sequence orthology; ISS sequence or structural similarity

The formation of a large multiprotein-DNA complex that self-assembles on gene promoter through the sequential recruitment of the general initiation factors that compose the preinitiation complex (PIC) (which includes including UBF, SL1, RRN3 and TBP in human). The PIC engages RNA polymerase I on its DNA template strand and sparks polymerization of the first few RNA nucleotides.

Genes annotated directly (2):
- Taf1b (TATA-box binding protein associated factor, RNA polymerase I, B): involved in, IEA; ISS; ISO
- Polr1e (polymerase (RNA) I polypeptide E): acts upstream of or within, IDA PMID:8641287 | involved in, IBA

Genes annotated directly: involved in, IEA (7):
- Rrn3 (RRN3 RNA polymerase I transcription factor homolog (yeast))
- Tbp (TATA box binding protein)
- Smarcb1 (SWI/SNF related BAF chromatin remodeling complex subunit B1)
- Ubtf (upstream binding transcription factor, RNA polymerase I)
- Smarca4 (SWI/SNF related, matrix associated, actin dependent regulator of chromatin, subfamily a, member 4)
- Ubtfl1 (upstream binding transcription factor, RNA polymerase I-like 1)
- Taf1c (TATA-box binding protein associated factor, RNA polymerase I, C)

Identifier: GO:0001188
Synonyms: RNA polymerase I transcriptional preinitiation complex assembly
Parent terms: is a transcription preinitiation complex assembly; part of transcription initiation at RNA polymerase I promoter
